Organism: Homo sapiens
Source: Alliance of Genome Resources disease annotations
Evidence codes: IEA electronic annotation; IEP expression pattern

Associated genes (2):
- MBP (myelin basic protein): marker via orthology, IEA based on Mbp (Rno)
- TNF (tumor necrosis factor): marker, IEP PMID:8652010 | implicated via orthology, IEA based on Tnf (Rno)

Disease: periventricular leukomalacia
Degeneration of white matter adjacent to the CEREBRAL VENTRICLES following cerebral hypoxia or BRAIN ISCHEMIA in neonates. The condition primarily affects white matter in the perfusion zone between superficial and deep branches of the MIDDLE CEREBRAL ARTERY. Clinical manifestations include VISION DISORDERS; CEREBRAL PALSY; PARAPLEGIA; SEIZURES; and cognitive disorders. (From Adams et al., Principles of Neurology, 6th ed, p1021; Joynt, Clinical Neurology, 1997, Ch4, pp30-1)
Identifier: DOID:13088
Synonyms: Cystic Periventricular Leukomalacia; cystic periventricular leukomalacias; Neonatal Cerebral Leukomalacia; Periventricular Encephalomalacia; Periventricular Encephalomalacias; Periventricular Leucomalacia
Parent terms: is a encephalomalacia; is a cerebrovascular disease; is a Premature Infant Diseases
